Organism: Homo sapiens
Source: Enrichr library ARCHS4 TFs Coexp
Set type: genes whose expression correlates most with the named gene across public RNA-seq samples
Resource: http://amp.pharm.mssm.edu/archs4

Genes (299):
ABC7-42404400C24.1, AC005086.3, AC008565.1, AC073065.3, AC110926.4, AC156455.2, ACOXL, ADAMTS4, ADGRD2, AFG2A, AIMP2, AL365202.1, ALG11, ALG14, ANAPC10, ANAPC15, ANKRD62, AP006285.1, AP006285.2, AP1S3, AP4S1, ASB18, ASPA, ASXL3, ATG10,
ATP1A4, ATP5MC1, ATP6V1G1, BORCS7, C12orf43, C17orf75, C1orf167, C2orf81, C2orf92, C4orf36, CA5A, CABP4, CASP2, CATIP, CATSPERB, CATSPERG, CCDC122, CCDC127, CCDC27, CCDC32, CCDC38, CCNB3P1, CCT6A3P, CDC123, CEACAM22P,
CENPK, CFAP74, CFAP97D1, CFL1P1, CH17-472G23.2, CHEK2, CMC2, CNOT9, COA3, COX18, CRYBB2P1, CSNK1A1, CTC-281F24.3, CTC-484M2.1, CTC-563A5.4, CTD-2521M24.4, DHODH, DRC8, DUTP7, DYNLT1, DZANK1, EFCAB11, EFCAB3, EFCAB6, EIF4E,
EXOSC7, EXOSC8, F2RL3, FAAP24, FADS6, FAM163A, FAM221A, FBXO48, FMC1, FOXL2NB, FRG1HP, FRMPD1, GALR1, GEMIN2, GEMIN6, GSTT4, GTF2A2, GTF2IP7, GUSBP1, GUSBP3, GYG2P1, HAP1, HAUS1, HCAR1, HINFP,
HTR3B, HYKK, HYPK, IAH1, IARS2P1, IFT22, IZUMO1, IZUMO2, KCTD19, KIF6, KIR3DX1, LETM2, LIAS, LINC02210, LLPH, LRCH3, LRMDA, LRRC74B, LRRC74BNL, LSM5, LSM8, LYRM4, LYRM7, MAGOHB, MAP3K13,
MAS1, MDS2, MEIKIN, MEIOC, METTL2B, MOGAT3, MORN3, MPLKIP, MRPL13, MRPL42, MRPS17, MRPS33, MTCO1P25, MTFMT, MTO1, MTPAP, MYO3B, NCMAP, NDUFA9P1, NDUFB3, NDUFB6, NDUFC1, NIT2, NME6, NPAP1,
NPFFR1, NSUN6, NUGGC, OLA1P2, OPRM1, OR7D2, OTUD6A, PAAF1, PCBD2, PCDH15, PCDHB1, PCDHB13, PCDHGA6, PCLAF, PDCD6IPP2, PDE4C, PGBD4, PHAX, PKD1L2, PLA2G4C, PLA2G4D, PNPT1, POLR3K, POMP, POU5F2,
PPIAP30, PPIL3, PRELID3A, PRORY, PRSS27, PSMA2, PSMA3, PSMA6, PSMB6, PTGES3L, PTRH1, RAD51C, RAD51D, RAD52, RBM28, RBX1, RGPD5, RIC3, RIPPLY3, RNFT2, RO60, RP1-121G13.3, RP1-37M3.8, RP11-193E15.4, RP11-1J11.1,
RP11-252A24.2, RP11-270C12.3, RP11-286N22.8, RP11-307A17.2, RP11-310N16.1, RP11-345J4.5, RP11-455G16.1, RP11-515E23.1, RP11-551L14.4, RP11-586E1.1, RP11-687F6.4, RP11-730A19.5, RP11-80H18.3, RP5-1000K24.2, RP5-1198O20.5, RPP30, RRP15, SCAPER, SCNM1, SEPTIN14, SERF1A, SERF1B, SF3B6, SFXN2, SKP1,
SLC23A3, SLC30A2, SMIM11B, SMIM8, SNRPD1, SNRPG, SRP14, SRSF11, SS18L2, STMP1, STPG1, SUMO1, SUZ12P1, TAS2R3, TCF23, TEFM, TERB2, THAP5, THAP6, TLCD2, TMC7, TMEM105, TMEM116, TMEM138, TMEM14B,
TMEM213, TMEM35B, TMEM68, TPMT, TPRKB, TRAPPC4, TRAV41, TRIM73, TRMT10B, TRMT10C, TTC19, TTC5, UBE2N, UQCRHL, USHBP1, UTP11, VDAC3, VMP1, WDR12, WNT9B, XKR9, XPNPEP3, YWHAQP5, ZBTB8B, ZC3H8,
ZNF273, ZNF283, ZNF320, ZNF333, ZNF347, ZNF382, ZNF486, ZNF529, ZNF567, ZNF665, ZNF7, ZNF713, ZNF714, ZNF716, ZNF793, ZNF8, ZNF814, ZNF829, ZNF850, ZNF891, ZNF969P, ZNF99, ZNHIT3, ZSWIM7

Set: NUPL2 human tf ARCHS4 coexpression
